Organism: Homo sapiens
Source: MSigDB 2026.2.Hs, Human Phenotype Ontology

Members (5):
FRAS1, GNAI3, PLCB4, SEPHS1, TFAP2A

Set: HP_HYPOPLASTIC_SUPERIOR_HELIX
Hypoplastic superior helix
Exact source: HP:0008559
